Organism: Homo sapiens
Source: Probes & Drugs

Targets (9):
- AKR1B1 (aldo-keto reductase family 1 member B): inhibitor
- ALDH1A1 (aldehyde dehydrogenase 1 family member A1): biochemical pActivity 4.9
- AROQ: biochemical pActivity 5.6
- BLANDM-1: inhibitor
- ERG11: binding agent
- FUMC: inhibitor
- GNPTAB (N-acetylglucosamine-1-phosphate transferase subunits alpha and beta): substrate, inhibitor
- PKD2L1 (polycystin 2 like 1, transient receptor potential cation channel): agonist
- TRPV4 (transient receptor potential cation channel subfamily V member 4): activator, agonist; biochemical pActivity 5.6

Compound: CITRIC ACID
